# Hemicholinium

Organism: Homo sapiens
Source: DSigDB
Evidence: ChEMBL activity

Targets (2):
- ALDH1A1 (aldehyde dehydrogenase 1 family member A1): Potency 14125.4 nM
- EHMT2 (euchromatic histone lysine methyltransferase 2): Potency 19952.6 nM
